# vomeronasal organ epithelium

Organism: Mus musculus
Source: Alliance of Genome Resources curated wild-type expression
Aspect: anatomical structure

Genes expressed here (42):
- Atp6v0a4 (ATPase, H+ transporting, lysosomal V0 subunit A4): (TS28, immunohistochemistry) PMID:22872862
- Brme1 (break repair meiotic recombinase recruitment factor 1): (TS23, RNA in situ) PMID:21267068
- Cep83 (centrosomal protein 83): (TS23, RNA in situ) PMID:21267068
- Cotl1 (coactosin like F-actin binding protein 1): (TS23, RNA in situ) PMID:21267068
- Crabp2 (cellular retinoic acid binding protein II): (TS23, RNA in situ) PMID:21267068
- Dhx9 (DExH-box helicase 9): (TS23, RNA in situ) PMID:21267068
- Dixdc1 (DIX domain containing 1): (TS22, RNA in situ) PMID:16378754
- Dll4 (delta like canonical Notch ligand 4): (TS20, knock-in reporter) PMID:15923152; (TS23, knock-in reporter) PMID:15923152
- Dnmt3a (DNA methyltransferase 3A): (TS28, immunohistochemistry) PMID:16288735
- Dnmt3b (DNA methyltransferase 3B): (TS28, immunohistochemistry) PMID:16288735
- Efna3 (ephrin A3): (TS21, RNA in situ) PMID:26941654; (TS24, RNA in situ) PMID:26941654; 2 more
- Emx2 (empty spiracles homeobox 2): (TS20, immunohistochemistry) PMID:9831645
- Flot1 (flotillin 1): (TS23, RNA in situ) PMID:21267068
- Fpr-rs3 (formyl peptide receptor, related sequence 3): (TS28, knock-in reporter) PMID:36383665
- Fyttd1 (forty-two-three domain containing 1): (TS23, RNA in situ) PMID:21267068
- Gad1 (glutamate decarboxylase 1): (TS24, RNA in situ) PMID:8954733
- Gnrh1 (gonadotropin releasing hormone 1): (TS20, RNA in situ) PMID:23862023
- Lamp5 (lysosomal-associated membrane protein family, member 5): (TS23, RNA in situ) PMID:21267068
- Mab21l1 (mab-21-like 1): (TS22, RNA in situ) PMID:10349626
- Maob (monoamine oxidase B): (TS22, RNA in situ) PMID:12900932
- Mecom (MDS1 and EVI1 complex locus): (TS20, RNA in situ) PMID:1893871
- Met (met proto-oncogene, receptor tyrosine kinase): (TS26, RNA in situ) PMID:8408200
- Mir429 (microRNA 429): (TS20, RNA in situ) PMID:30578296
- Msx2 (msh homeobox 2): (TS23, RNA in situ) PMID:1358591; (TS21, RNA in situ) PMID:1358591; 1 more
- Nhlh2 (nescient helix loop helix 2): (TS27, RNA in situ) PMID:14578122
- Notch1 (notch 1): (TS27, RNA in situ) PMID:17123719; (TS28, RNA in situ) PMID:17123719
- Nsg2 (neuron specific gene family member 2): (TS23, RNA in situ) PMID:21267068
- Omp (olfactory marker protein): (TS28, immunohistochemistry) PMID:10423398
- Palm (paralemmin): (TS23, RNA in situ) PMID:21267068
- Pcna (proliferating cell nuclear antigen): (TS28, immunohistochemistry) PMID:16288735
- Pdgfc (platelet-derived growth factor, C polypeptide): (TS24, immunohistochemistry) PMID:11744381
- Pim2 (Pim2, proto-oncogene, serine/threonine kinase): (TS25, RNA in situ) PMID:10713710
- Plxna1 (plexin A1): (TS27, RNA in situ) PMID:11241833
- Plxna3 (plexin A3): (TS27, RNA in situ) PMID:11241833
- Rgs11 (regulator of G-protein signaling 11): (TS23, RNA in situ) PMID:21267068
- Serpinb11 (serine (or cysteine) peptidase inhibitor, clade B (ovalbumin), member 11): (TS23, RNA in situ) PMID:21267068
- Six1 (sine oculis-related homeobox 1): (TS26, RNA in situ) PMID:21302255; (TS24, RNA in situ) PMID:17880938
- Sp4 (trans-acting transcription factor 4): (TS20, RNA in situ) PMID:8660867
- Tfap2e (transcription factor AP-2, epsilon): (TS27, immunohistochemistry) PMID:15305293; (TS23, immunohistochemistry) PMID:15305293
- Tgfb2 (transforming growth factor, beta 2): (TS22, RNA in situ) PMID:1707784
- Tubb3 (tubulin, beta 3 class III): (TS20, immunohistochemistry) PMID:23862023; (TS21, immunohistochemistry) PMID:23862023
- Uchl1 (ubiquitin carboxy-terminal hydrolase L1): (TS25, immunohistochemistry) PMID:12270041; (TS26, immunohistochemistry) PMID:12270041; 4 more

Further genes annotated to more specific terms (25):
Stmn1 Gjb4 Slc8a1 Slc24a2 Slc8a3 Slc24a3 Dmrt3 Kirrel3 Kirrel2 Rara Helt Vmn2r89 Gnai2 Atf5 Neurog1 Stmn2 Ascl1 Gjb5 Gnao1 Nhlh1 Vmn1r42 Slc24a1 Ncam1 Slc8a2 Dmrta2

Identifier: EMAPA:18444
Parent terms: is a nasal epithelium; part of vomeronasal organ
Child terms with annotated genes: vomeronasal organ sensory epithelium (32); vomeronasal organ non-sensory epithelium (15)
